# ZNF345 (zinc finger protein 345)

Organism: Homo sapiens
Source: ChEA3 tissue library, hematopoietic
Content: genes co-expressed with the factor in samples of this tissue

Co-expressed genes (300):
USP27X, RP11-589M4.2, RPL34P1, RP11-99A14.1, PRY, MOK, PRY2, GTPBP3, ASGR1, RP11-58A11.2, SLC22A4, SLC35B1, UEVLD, YTHDF3, WFDC8, DNAL1, PRELID3A, MOGAT3, MRPL53P1, CTRC, DRAXIN, ZNF382, HAMP, GLB1L3, PUDPP3,
RBFOX3, FXNP1, MARVELD3, RP11-484L7.1, ZNF619, EMC2, RP5-937E21.8, AK3, C2orf92, ADRA1A, TSPAN10, RSKR, ZNF483, TCF23, CHST6, PDE4C, SSTR2, TFAP4, GGT6, RIMS2, SULT2A1, ATP6V0D2, ADAM29, PTGIS, NPFFR1,
PLPP2, BCO2, TMEM120B, GTF2IP7, DENND2A, TMC7, DACT3, P2RX5-TAX1BP3, MAS1, ZNF843, OPRD1, APBA3, FBXO27, TRIM73, PCDHA4, OR9S24P, IQANK1, SNTG2, ZNF793, IYD, RPS15AP12, PDE6B, SLC51A, PIGR, KLC3,
AGBL4, ZNF774, SLC29A4, RFTN2, LUZP2, ASB18, MYH7B, HES2, KIAA1210, CA5A, DENND2C, SLC16A10, PCDHA9, MYO15A, CTB-167G5.6, LGSN, FRMPD1, NOS1, SLC60A2, SLC28A2, RSPH10B, KCNJ5, MOBP, YWHAQP5, RSPH10B2,
Z97634.3, PRR27, TLCD2, SCIN, AC073065.3, GLB1L, FARP1, AC016712.1, DOCK8-AS1, MRAS, SLC1A6, LGI1, RP1-296G17.3, TYRO3, SLC7A14, STRA6, TMEM213, PCDHB1, SYP, TNNT2, FER1L4, RP11-77H9.1, CA6, GALNT16, WTIP,
WFDC1, INKA2, CFAP74, BCAS4, C5AR2, SCN3B, PROSER3, ADAMTS4, MTCO3P38, PHYHD1, HAP1, RP11-809N15.3, TMPRSS13, RP11-492D6.3, SPATA17, KCTD19, TSLIG3C, TACC2, CTD-2206N4.4, CATSPERG, CPT1C, CCDC40, FITM2, ZNF713, ITGA1,
MEIOC, TRMT10B, OPA3, CFAP263, KSR2, PLA2G4C, AC005086.3, DAPK2, PRELP, SH2D3A, FRMPD3, ESR2, EPHA10, ALDH8A1, MACROD2, GRHL1, PRR19, LONRF2, CHDH, RNF207, GAMT, PSPC1P1, CYP1A2, SYNPO2L, CYP4F8,
PCDHA10, AC008565.1, AARD, FUT2, CTB-159G17.3, PRKN, FBLIM1, B3GALT5, ODAPH, SLC47A1, MAPK13, ARID2, SNTG1, GTF2IRD2, HRH4, A1BG, ZIM3, SRGAP3, SHISA9, TMPRSS3, RP11-331G2.6, CPAMD8, TRMT9B, GTF2IRD1, FRG2,
CARM1LP, UGT8, BMPR1A, XAGE5, SLC24A2, SLC52A1, GIPR, SCRG1, PRSS27, ONECUT3, DCDC1, ACOXL, RP11-44F14.1, DGCR5, ARPIN, CYP27C1, RP11-382D8.5, CDH12, MDS2, MOCS3, TSGA13, CDKL5, FFAR4, RP11-307A17.2, PKD1L2,
TMEM130, CA14, PGBD5, C3orf70, CAMK2B, KLK11, VIM2P, ANKRD45, DDX25, PCDHA5, USHBP1, MPLKIP, RPS3AP26, LRRC74B, NUGGC, CCBE1, RP11-58E21.1, ZBTB8B, CATSPERB, SEC14L6, IFT22, ARHGEF4, PSPN, LHFPL5, FANCC,
LLNLF-187D8.1, CTD-2224J9.4, RPL10AP1, GJC1, RP11-217O12.1, L2HGDH, RPS3AP5, INSYN1, ZNF554, FAM227A, CTC-543D15.1, FAM221A, ZNF716, CHRNB4, CCR4, ZNF674, NIPAL1, NOC4L, NUP42, CLN3, KIR3DX1, ZNF850, RP11-111M22.2, POPDC1, PLXDC1,
CFAP221, CTD-2521M24.4, ABCB5, APOC1P1, ITIH5, CIBAR1P2, NPHP1, STMND1, CTD-2245F17.3, AC005281.1, HTR3B, CFAP251, RP11-540B6.3, ZNF385C, ATCAY, RP11-617J18.1, AL354828.1, ZNF500, MEX3C, CELA2A, RP1-34L19.1, RP1L1, KCNJ6, IFT80, RPS6P20
